# CHOP-ATF4 complex

Organism: Xenopus tropicalis
Source: Gene Ontology annotations
Aspect: cellular component
Evidence codes: IBA biological aspect of ancestor

A heterodimeric transcription factor complex that is composed of CHOP (C/EBP homology protein, GADD153) and ATF4 (activating transcription factor 4, also known as cAMP response element binding protein-2/CREB-2) subunits.

Genes annotated directly (1):
- ddit3 (DNA damage inducible transcript 3): part of, IBA

Identifier: GO:1990617
Synonyms: ATF4-CHOP heterodimer; CHOP-ATF4 heterodimer; CHOP-CREB-2 complex; CHOP/ATF4 complex; GADD153-ATF4 complex
Parent terms: is a RNA polymerase II transcription regulator complex
